# CFAP43

Organism: Homo sapiens
Source: miEAA, miRTarBase mature

microRNAs (2):
hsa-miR-19a-5p, hsa-miR-331-3p
